Dorsal otocyst, Brain
Mus musculus, CellMarker 2.0

Cell Ontology: CL:0002321
Papers: Reconstruction of the mouse otocyst and early neuroblast lineage at single-cell resolution. Cell 2014 (PMID 24768691)
Tissue: Brain
Condition: normal

Marker genes (12):
- Bmp4 (bone morphogenetic protein 4): single-cell sequencing (PMID 24768691)
- Dlx5 (distal-less homeobox 5): single-cell sequencing (PMID 24768691)
- Emx2 (empty spiracles homeobox 2): single-cell sequencing (PMID 24768691)
- Fgfr3 (fibroblast growth factor receptor 3): single-cell sequencing (PMID 24768691)
- Fst (follistatin): single-cell sequencing (PMID 24768691)
- Gata2 (GATA binding protein 2): single-cell sequencing (PMID 24768691)
- Gbx2 (gastrulation brain homeobox 2): single-cell sequencing (PMID 24768691)
- Inhba (inhibin beta-A): single-cell sequencing (PMID 24768691)
- Oc90 (otoconin 90): single-cell sequencing (PMID 24768691)
- Wnt2b (wingless-type MMTV integration siteWNT): single-cell sequencing (PMID 24768691)
- Wnt7a (WNT family member 7A): single-cell sequencing (PMID 24768691)
- Wnt7b (WNT family member 7B): single-cell sequencing (PMID 24768691)
